Organism: Homo sapiens
Source: Alliance of Genome Resources disease annotations
Evidence codes: IAGP association of genotype and phenotype

Associated genes (1):
- PTH1R (parathyroid hormone 1 receptor): implicated, IAGP

Disease: chondrodysplasia Blomstrand type
An osteochondrodysplasia that is characterized by rapid endochondral bone maturation, short limbs, dwarfism and prenatal lethality, has material basis in autosomal recessive inheritance of mutation in the PTH1R gene.
Identifier: DOID:0060387
Synonyms: Blomstrand lethal chondrodysplasia; Blomstrand lethal osteochondrodysplasia; Blomstrand osteochondrodysplasia; Blomstrand syndrome; BOCD; lethal congenital dwarfism with accelerated skeletal maturation
Parent terms: is a hereditary multiple exostoses; is a osteochondrodysplasia
